Experiment (factor, cell type, genome): CTCF GM12891 HG19
Species: Homo sapiens
Database: ChEA3, ENCODE ChIP-seq library
Content: genes bound by the factor in one ENCODE ChIP-seq experiment

Putative targets (1836):
RGS7BP, RGPD8, FGF8, UBE2E1, CCND2, CCL22, EIF4EBP3, MOCS2, TBC1D9B, ABCD4, POMT1, DPEP3, ELMO1, YTHDF2, CRYBG1, AADAT, LSG1, CD82, TRPC4AP, H2BC10, FCHSD2, NEK5, IRF8, CCNO, TMEM128,
SYNE2, BCAT2, RBM48, ALG5, ANK3, CEP78, TSPAN4, ZNF804A, TMEM184A, IDH3G, RASGRP4, UBA6, EEF1A2, MYCBP2, SNRNP40, PCDHGA11, KLHL6, VPS37D, SNHG7, GUSBP2, RPRML, PPP1CB, IL6R, TLR10, ASH1L,
GYS1, TOMM6, RRP8, ZNF691, CASK, FAU, BCR, CHCHD5, IFRD2, RPL26L1, IRAK2, DRG1, HERC5, BICRA, MDN1, SLC25A15, DDX6, NR4A3, BCAR3, CNOT2, TM7SF2, GOPC, HSDL2, RNF216, TCTN3,
PTPN4, CRBN, TDRD12, ZNF468, ITGB3, RUFY4, OXSM, VSTM4, RPL36, DUSP9, ANKRD31, B4GALNT1, GPRC5B, GSAP, MAMLD1, POLR3F, GCLC, FSCN1, ZNF428, PFKFB3, NT5DC3, ZSCAN23, MYL12B, GJC3, SYPL1,
NFKB1, GLTP, CGB2, RGS9, KIF18B, SH3BGRL3, TUBGCP5, UBE3D, KIAA0319L, KCTD18, BCAS4, CAPS2, DEXI, ALKBH3, PRPF18, TRPC2, TFAP4, MRPS16, ACAT1, TAB1, FAM131C, DYNLL1, CMC1, SNAI3-AS1, SMARCD1,
XKR9, KCTD8, HMGN4, MATR3, OAF, SLTM, TMOD1, JAK2, RNF138P1, VTN, HYCC2, ABR, SLC25A38, BRAP, DET1, TRIM52, GPHRB, ENO2, NCKIPSD, MIR4697, CROCC, NDUFA7, SPECC1, GLUD2, GALNT14,
FASTKD5, URGCP-MRPS24, MCM3AP-AS1, P2RY1, ADAMTSL5, ZDHHC13, MTHFS, FZD3, SYCE3, VAV1, DDIT4, FAM76A, DFFB, TRAF3IP2-AS1, CGREF1, FOXO1, ALG13, DDX47, ACTR3B, THSD1P1, PPME1, GOLGA5, NOL7, CTR9, RAP1GAP2,
ERO1A, RUNX3, ACTL8, CD38, PRDX3, OGFRL1, IGFBP4, CECR3, HECTD3, ARAP2, CHEK2, COMT, B3GAT3, KIF5A, DOCK4, COPS9, ACP2, TCHP, LUZP1, RPS6KA2, GPR63, ZNF419, HSPH1, FKBP11, PNRC1,
GABPB2, PPM1K, LZTS2, NHLRC1, NIPSNAP2, CYRIB, SLC9A5, PINK1, SH3RF1, RUVBL2, NDUFV1, TOX4, RPL3, HAUS5, IFT46, ELOVL7, TMSB4X, ACTB, SREK1IP1, ALKBH5, C1RL, CHN1, GOSR1, PABIR1, COQ10A,
CLCF1, NOAZFP, DDX46, DPH6, CLU, VAMP1, MRPS34, CGB1, ST8SIA6, RPLP1, HIBCH, MYH9, UBAC2-AS1, KIAA0040, NOC4L, TXNRD2, R3HCC1, KCNC1, INPP5D, ZNF234, MARVELD1, H4C4, INTS6L, CAD, DCAF10,
ITPRID2, SARAF, KCTD17, MIR592, DNAJC22, GGA2, GLOD4, NLRX1, SLC23A2, POLR2J, CAMK2D, AAMP, CREBBP, MDC1, LZTR1, ATG16L1, PET117, FAM66B, MARCKSL1, KCNK5, ANKRD63, TBC1D10B, NELFA, OSBPL6, FNTB,
KLHL27, TRHDE, EFHD2, POMT2, CD1D, MOB3B, TUBB4B, PIK3IP1, PRKAG2, CCDC6, PAIP2, DPP8, FAM86B2, PDCD11, CHP1, TTC33, ATP6V0E2, TMEM164, RAPGEF3, GPCPD1, TUBA4A, ARMC1, ZNF554, GADD45G, FRA10AC1,
ANO6, CAPN1, NANOS1, MUS81, APOL1, SLC27A2, SCAF8, GPRASP3, TRIB1, DERA, ERI1, TYRO3, DNAJC5, MYSM1, ALKBH2, TM2D3, ABHD3, CTNNA2, RSPH3, RTL5, LRRC25, RMDN3, GET4, FAM78B, ZNF781,
MOXD1, MRPL40, GPBP1, ASNSD1, NOXA1, AKAP5, MRPL38, STX18-AS1, CREG2, LRRC15, RNF146, FAM53B, ATP1B3, NPM2, SMIM10L2B, UBTD2, PLXNC1, YTHDC1, TMEM18, PTGER1, ESF1, MAP3K15, RNASET2, GRIN2C, RABGGTA,
SH2B1, CTCF, ABHD17B, FAM66C, CADM1, CREBZF, TMX4, ANKIB1, KCNN2, NPL, LETMD1, POLR2C, KIFC3, AARS2, EPDR1, SIRT1, KHDC4, GNAS-AS1, RPL36A, PARP1, ARL2, UQCRFS1, NMU, CFP, GSK3B,
ANTKMT, NUDT4B, INSM2, UBAC1, TPTE2P1, STAM2, PRICKLE2, VPS8, POLR2J2, FRMD4B, ALX4, FMNL1, SYNRG, MRPL44, MIR22, GNB1L, PTX4, COA5, MREG, MAU2, POLE3, MORF4L2, UFL1, PRDX4, ZNF600,
FAM53A, NPRL3, GEMIN7, MCFD2, NIPAL2, ZNF148, TMEM39A, MICAL1, DGCR2, MYCBP, NFKBIB, DOCK3, ACKR3, MED28, KANSL2, GBA1, NUDT16L1, NEURL2, P4HTM, NUP43, INPP5B, BRMS1, CIB2, PPIF, DUT,
ICE2, VBP1, KLHL24, COXFA4L2, RBM7, VSNL1, PRSS41, TRADD, SLC26A6, HAAO, DIRAS2, MORN4, CDK5RAP1, HCG25, TRANK1, CEP57L1, ELAVL4, NBEA, SYP, CXXC4, LMBR1L, FTL, EXOC6B, UBAP2, FNDC1,
SLC35A3, COTL1, BACH2, SSRP1, HPD, VPS4A, ITGB4, EIF3G, LARP1B, CHD9, BCRP2, METTL2B, BPNT2, TBC1D1, THAP3, CCT4, DECR1, NSMCE4A, EML5, H1-3, MIR330, RNF141, HARS1, ZNF789, KLHL23,
CCND1, MCOLN3, PRDM1, TIPRL, IL17D, ZNF497, UBOX5, SRF, METTL2A, LRIF1, ABCC10, HM13, PTPN13, TIMM17B, ZNF341, CLDN1, KIF22, HEATR5A, REEP3, FCSK, ZNF805, H3C11, HPS1, ZNF114, SRR,
UQCRH, MIR152, ZNF266, HDDC3, FTSJ3, STK26, TNFRSF1A, NSUN7, SGCE, TIAM1, ANKHD1, MIR1281, ABLIM2, MS4A15, SLC7A11, PDGFRL, STEAP1B, FAM124A, PLSCR3, FGD6, GDPD1, MIR2277, MIR718, NCOA3, DNAH6,
FAM224A, NSMCE1, PTTG1, TTYH2, DEF6, AFF1, SLC10A3, OMA1, BAP1, KAT2A, LINC00475, MEST, NEAT1, LRRC36, DCDC1, ZNF627, TUBB4A, HEBP2, CDKN2B, NRBP1, SPECC1L, RHOT1, CD300A, EPHB1, PPP1R37,
SLC5A5, SELPLG, FYN, TMTC2, ZNF773, MARCHF8, HTR1E, NKAP, ASAP3, NR2C1, EIF2D, TRNT1, RPL36A-HNRNPH2, SFPQ, CCN1, SLAIN2, APBB1IP, COBLL1, MARVELD3, POGK, PRKCQ, LRIG3, DCP1A, GPN3, LMF2,
POLR2J3, ADAM19, ADD2, ZNF219, SRSF5, NDC1, GPR101, CLYBL, BPIFB4, CNIH1, SFRP4, AXIN1, DYNLT2B, SNRPB2, FAM226B, LIX1, CD70, PUF60, RPS6, CDYL2, FAM50B, APBB1, CALM1, SETDB1, COPS8,
NXF1, YWHAH, TIMP2, POLH, CCDC154, TBC1D2B, SHB, GAMT, AAAS, TMOD4, RAD1, NETO2, IRF1, RALGAPA1, TTC5, PRDM4, IFT74, ZDHHC6, RWDD4, ARF4, LRRC71, KITLG, ZNF844, STAG1, GTSE1,
QKI, PKP4, LINC00526, SRSF4, NISCH, STYK1, CHST7, MIR4515, ZNF205-AS1, ZDHHC7, PSD3, TMEM106B, ABCB7, WHAMMP3, TUBA1A, SLC44A3, SLC37A2, TUBA8, STXBP3, FIGNL1, TMEM272, ANKRD13C, MYO18A, ARL8B, DOCK9,
RBPJ, KIF5B, N4BP2, TYMP, RNF220, FBXL5, KY, NCKAP1, TOMM22, TAGLN2, AMER1, ANKS6, H3P6, CYP20A1, SFI1, ZNF814, CDK17, CD24, ENPP4, GSTZ1, SLC29A3, RNF6, LIN7B, TMEM205, EEF1A1,
NFKBIA, SLC16A1, AGAP2-AS1, PPAT, DCTN1, RNF34, LPAR1, NKIRAS1, ANKRD18DP, PEX12, PLEKHA8P1, RP9P, PPIL4, PARP14, THYN1, WNT9B, AMD1, CT45A1, ZXDC, PYGB, KATNA1, GTF2H2B, PSAP, FBH1, SLC25A6,
SBDS, RPF2, GUCY1B2, API5, CPAP, SPRYD4, TTLL4, TMEM132A, SRRT, ZNF767P, FPGT, MLLT11, IRF4, RAB21, ATN1, RINT1, TMEM255B, ARHGAP4, POLR2F, ZNF491, SF3A1, MIR130A, METTL9, IER2, IFFO1,
CLMN, RRAGD, PPA2, FAM162A, FTSJ1, COG6, GRIK4, UBE2A, DNLZ, NUDT17, NSL1, IER3IP1, LAMP1, FAM171B, FAM171A2, FAM66E, HERPUD2, GAPVD1, DNAJC25, LENG9, YDJC, TSPYL2, IPO7, GTF2F1, DHRS11,
MIR3188, IFNL3, CASP3, MDGA1, TBCA, CLUHP3, AK4, PTPRK, ABHD10, MPPED2, UBE2Z, MED17, MRPS2, CITED2, CREM, RNU11, NLGN3, TOMM20L, HCST, MED13, NGFR, COQ10B, RHOB, MCIDAS, NAA20,
KIAA1191, ANKRD52, FPGT-TNNI3K, PLCXD2, EIF1B-AS1, MPI, PRTFDC1, SPATA13, ACVR2B, CELF1, GGACT, RSBN1L, ZNF10, RSPH1, WDHD1, TEN1, TRAF4, PIPOX, KLHL7, ABCA7, TOM1L1, EMC9, F5, TCIRG1, ITPKB,
OCRL, TET2, EEFSEC, MRPL53, FHIP1B, PTPRE, JMJD4, SOS1, AMFR, TSPAN6, NRF1, GTF3C3, DCAF17, FBXO46, BAHD1, IL10RA, MFHAS1, MIR3185, DNAJB14, RELT, ANKRD39, AFTPH, RAB30, SLC25A4, IFT38,
MYO9A, HPDL, CETN4P, GJA3, ACSL6, TAFA2, PDZD9, ZNF589, ANKRD46, MICU2, ERBB3, LDB1, LANCL2, GMPPA, CCDC88A, CPNE4, GNPDA2, RPL22L1, PRCP, ANKHD1-EIF4EBP3, EDF1, NLE1, TMOD3, H3-3A, SCRN2,
FHIP2A, YME1L1, TDP1, GEM, GMDS, PPM1J, ARID1B, AJUBA, YARS2, SYNGR1, INO80D, SRRM3, MALL, ILK, TMEM208, ZC3H13, ATG2B, RAB24, EME2, PSMB1, ANAPC10, PAK1, HSPA2, CENPBD1P, FAM161B,
DVL2, APOBEC3F, GOLGA7, MLH3, GNPDA1, C2CD4A, LRRFIP2, PIP5K1C, FBXO43, NKRF, MAN1B1, HINT1, EZR, ERICH1, MRM3, TCTN1, COG8, CTSC, FUT4, PLXNB2, DHFR, SCRIB, STEAP1, ITGA6, IRAG1-AS1,
IGDCC4, RIT1, TMEM54, GLO1, IFI35, GMCL1, ITGA1, UGDH, CYBA, OPA3, TTC28, TMC7, UTP25, CPEB3, USPL1, C1QL4, PDE3B, LAMC1, NFKBIL1, ADAM32, PCDHB10, CCZ1B, ADAM17, UCHL5, RPS20,
RFESD, ZNF326, IGBP1, NAE1, HMOX1, PRAME, SH3GLB1, MT1DP, NUFIP2, RDX, CRLF3, ZPBP, ARHGAP10, EEA1, SEC13, NMT2, HECTD2, NPPC, AP1S3, SLC25A29, PLPP6, TK1, ENDOD1, RSF1, FAM43A,
GLIS3, TNFRSF13B, SCX, NAPRT, PPP5C, THAP8, LEMD3, SP4, PISD, CHAC2, EPHX4, MIEN1, PTPRM, MIF, BAK1, PALM3, MAPT, DYNC2I1, MTRR, APBA3, PHC3, ZNHIT6, NUDT22, MAPK1IP1L, LENG1,
STX8, MYLK, ABHD15, SCO2, ROMO1, FBXO4, N4BP2L2, ALCAM, CDK3, EP300, CALB2, RTN3, PRR16, ANXA7, EP400, SRGAP3, SHISA3, MNMIP1, MTMR9, NEDD4, BDNF-AS, BTC, FBXO15, PCDHB13, TNFRSF11A,
ZNF282, DOK3, SNHG4, TMC4, SEC23A, SGSM3, NOP10, ZNF14, COL6A4P1, CARMIL2, CHD2, TSTD2, ACBD5, ALOXE3, NDUFAF3, FGF9, ATP12A, WDR41, MSANTD4, MXI1, HSF2BP, GAB1, CREBL2, APOBEC3G, STIM2,
PELI2, GFM2, TRMT44, ABCA17P, TSEN54, TMEM51, SEMA7A, MND1, FIBP, MMP17, MRPL19, ACADM, NUDT15, H4C5, PPP1CA, RNF2, CBS, TMBIM1, NDUFB6, COPS4, CES3, PRSS21, PI4K2B, MBNL3, ZNF28,
ZC3H10, FAM133B, SRBD1, ENTPD7, MIMS1, TOMM34, WDFY2, ITPK1, IFT70A, TMEM11, CCZ1, LRRC8C, RPL39L, SEC24D, ANKRD20A5P, H4C9, DNASE1L1, TPD52, TEX261, COX8C, MIS18BP1, CDK5R2, NFE2L3, SNHG11, ZNF649,
USP2, ZNF268, KIF2C, PRDX6, TEN1-CDK3, NDST2, SELENOV, NBL1, POLR2H, PLBD1, FBXO34, CALCOCO2, RPS4X, UTP3, NKIRAS2, AREG, SPATA7, CT45A6, NFS1, MTHFD1L, SUMF2, MYH7B, ACAD10, GOT2, PCCB,
ARL4A, GNAI2, RIC3, APOO, MBD2, POLR1F, ATP6V1G2, CHMP6, MICALL1, OXCT1, PRDX5, TMEM198, CLIP3, TSEN15, PCID2, MRPL1, RPL28, PCNX1, VPS37A, SLC2A5, NMUR1, NABP2, INPP5F, PITPNA, TMEM179B,
ABCD1, MIR4783, SLC49A4, MRPL23, ARF5, BYSL, PDCL3, ZNF181, PAG1, SACK1H, TBX1, DRC2, IRAK4, TXN2, ZC2HC1A, KCNJ11, TSFM, PRKCE, TOR2A, GDE1, RMDN1, CATSPERD, PIGL, NEK7, NCAPH2,
HACL1, YKT6, HCFC1R1, RWDD3, TRAPPC3, CASP7, CFAP58, RPP14, SETD7, CAB39L, HAUS6, ENDOG, ABLIM3, FAM3C, RAB6A, SLC30A1, CHDH, BMP6, PLCXD1, NUDT4, INTS12, DDX52, STIP1, DDX51, GSTT1,
BCL2L1, COIL, STRBP, ERMP1, CTDP1, GSTCD, FBXO7, ERAL1, ADGRG6, DOP1A, WIF1, ZBTB49, NOCT, SYTL2, TRMT6, SLC19A2, MOB1B, SPIN2B, RASGRP1, MAGEA9, B3GNT2, DDOST, NCEH1, GTPBP10, PKN2,
PDS5B, TMEM242, PODNL1, VWA1, WDR90, ZNF425, CCDC82, STX18, NANP, TICAM1, MRPL17, CREB1, MDP1, ZSCAN12, SLC35G2, OPN3, H2AC13, PPIH, ANKRD10, SPAST, NIBAN1, PBLD, SLC36A1, PARM1, PARP15,
DAB1, JDP2, PTK2, SNU13, RPS15, RHBDD2, SNAI1, ICA1L, SOCS4, HNRNPK, RARS1, PMPCB, NPY2R, IL2RB, TVP23B, ZFYVE9, HYKK, MMAA, GRK4, MAP3K20, NEMF, GGT7, MIR4683, RBM34, ADAP1,
TAF5, MTERF4, SF3A3, ITGB7, NIPA1, ACAP1, KLHDC2, PYCR2, ALDH7A1, IFI27L2, TWSG1, EXOSC1, SLC25A36, H4C11, DGUOK, HOMER1, JUNB, DCTD, RERE, RUBCN, ZBBX, FASN, IVNS1ABP, DYNLT3, OTUD3,
PFN1, SPIRE1, LRRK2, ITPR1, ANAPC16, FGFR1, CLEC17A, EBP, EIF2S1, NUMB, ZDHHC9, PGD, TAMM41, PCDHGB6, TMEM150A, HTT-AS, ECHDC2, RAB11FIP2, MRTFA, GPSM2, RIMS1, UBE2Q2P1, DMTF1, CDS2, ZBTB7A,
NSUN6, TXNRD1, ZFP3, ERMN, PINX1, ZC3H14, CR2, PLCL1, REEP5, EIF2B4, DEF8, CCDC77, TMEM223, WFDC10A, BNIP1, ZNFX1, SNHG12, COMMD6, GALNTL6, IQCB1, TTC21B, NINJ2, WDR18, TAF1C, OTUD4,
BOLA3-DT, UBB, GREB1L, B3GALNT1, ZNF398, REXO2, FZD4, CLIP1, FADS1, UBA6-DT, PIGC, TMED8, FOXK1, PIGW, CATSPERT, H1-10, GUSBP4, CKAP2, KAT5, GCHFR, PTBP2, COMMD5, DUSP11, IRF9, BRCA2,
TSLIG3B, GPM6A, CALHM2, FCHO2, ARFGEF2, ERN1, EXOSC7, GGNBP1, RBBP6, SYN3, NSUN5P2, ATG10, PDSS2, ZNHIT1, TTC39A, TCL1A, GRAMD1C, ATP5ME, ACBD6, ITGAV, NDUFAF4, CHD1L, SEMA6A, ZNF674, SRPK1,
TPD52L1, SKIL, NDUFA8, CLOCK, QRFP, CYBRD1, CMTM3, NUDT14, NPHP4, FAM13B, SAMD11, MBTPS2, BRF1, LCN10, ELMOD1, B4GALT2, HSD17B6, FLOT2, DPY19L1, FOXA3, INTS3, LPIN1, NBN, TUT4, EPRS1,
B2M, ZNF607, MKNK2, PLD4, MIR3939, ELL, CDCA7, FZD8, NCOA4, MRPL49, GPR161, RNF152, KIAA0232, PDLIM1, JPX, FAM8A1, MTFMT, SCAMP1, TRIM37, DNAJC24, DTD1, SNPH, FAM226A, ATAD1, KCTD19,
CCR6, PRSS35, RGS6, CC2D1B, ARPC3, RASGRF2, ZNF197, GTF2H5, LCORL, KYAT1, HOMER3, MIR301B, PPP4R2, POLR2A, COPZ2, TMC5, NUFIP1, HLA-DRB5, DNAJC11, TBX21, NUCB1, VCF1, ATAD2B, TPK1, ZBTB33,
CCDC7, ZKSCAN8, CBLN2, PRPF40B, RFXAP, SNCB, SLC16A14, CDKN2B-AS1, RNF216P1, H3C12, MACC1, CD79B, CDC42SE1, HAUS7, MRPS17, GTF2IRD2, MIR31HG, RPIA, KAT2B, TATDN3, TPCN1, MVB12A, FZD2, GUCY1B1, GALNT4,
HSF4, SLC25A13, ZNF18, SH3TC1, ATP1B1, ARIH1, PDLIM2, PXT1, FDX1, CCDC22, NHEJ1, ARG2, ZNF140, CSNK1G2, SOCS5, POLDIP3, SERINC3, ZNF785, IER5L, ABHD1, SAAL1, BMP2K, CCNG1, NDST3, BLTP3A,
POLR3G, IL12RB2, TRPT1, MAST1, SQLE, MED20, TPST1, ULK2, SOAT1, SLC37A3, JMJD1C, TSNAXIP1, DPH1, DCTN4, MINDY3, TWF1, S1PR4, COL19A1, DHX36, TRO, CDK6, PAN3-AS1, EARS2, SEPTIN11, RRP1,
DNAJC25-GNG10, PRNT, LRRC56, SASH3, GRPEL1, ADGRL1, ATG16L2, DTWD1, POFUT1, PIR, ARL2-SNX15, NSMAF, FITM2, CUX1, RETREG2, TMEM219, CA5B, BOLA3, NCKAP1L, OLFML2A, GSTM4, CNNM3, ZC3H7B, MDFIC, SLC25A51,
SELL, TIMCC, CDK5RAP3, IL6ST, NR2F1-AS1, ATP8A1, SH3BGR, SLC12A8, SMTNL2, AANAT, KCTD7, CTPS1, DNM1, CCDC83, DENND6B, CREB3L4, SLC24A3, HSBP1L1, H1-10-AS1, SPPL3, LRRTM3, NDUFA12, FAM199X, DHRS13, CNOT7,
MIR3714, MRPL55, ZSWIM7, EID2, USP51, GLG1, PCDHB8, QSOX1, COMTD1, ZC3H7A, EFHD1, HS1BP3, MED26, MOB2, TMEM65, ZNF526, DHRS7, EIF1B, EIF3C, RIDA, FUS, TICAM2, ERCC5, CLGN, TEX22,
PCGF6, PDK3, BOLL, LRRC59, PNPLA4, LCOR, TMEM106C, IMPA1, CCDC13, SULF2, TLR2, N4BP1, ZNF696, DCAF5, NGLY1, SERAC1, MIR22HG, RSL24D1, BEX4, SDC1, UBL7, PPP6C, SCO1, MELTF-AS1, DUSP4,
POLR3B, ZNF655, OSGEPL1, BECN1, SMOC1, RAD51D, MARCHF5, FAM66A, VPS25, FADS2, EHHADH, PSMC3IP, NIP7, PALD1, ARMC7, CHGB, CDC16, TSSK3, RANBP9, ADPGK, ACCS, MAPK8IP1, KCTD12, DOCK8, ZNF292,
SLC48A1, SHCBP1, MLF2, ADAM22, POU2AF1, PTBP1, SNX19, TRAF1, KRTCAP2, RAB14, BCKDHA, CSTF3, NTHL1, SNORA17B, RHBDD1, SPINK2, GUK1, KLHDC9, BCOR, ATPAF2, NXN, DCLRE1B, HAX1, IKBIP, ATP5MC2,
SNRPD1, GTF2B, H1-1, TCP11L1, RSAD1, CCSER1, GALNT12, TP53I11, EIF1AD, H2AC19, C1R, NIPBL, LINC00240, G3BP1, DACT1, PIGG, ZNF862, TUBB6, SOCS2, TAF1D, TLCD1, ZNF883, JADE1, LRRC8A, AP4E1,
BTBD17, PARL, PPID, GTF2IRD2B, CIPC, MAN2C1, SLC25A48, RCC2, UNC50, CBR4, PLK3, TUBBP5, FMNL2, FOXN2, SLC17A9, COMMD2, CDKN3, SLC8A3, LYPLAL1, NAA16, NCOA5, GYG1, MIPEP, RPRD1A, PPARGC1B,
USP20, H1-4, DENND3, EIF1, TJP2, CCDC69, SIRT4, ANXA2P2, XRN2, AHCY, SLC16A9, TUG1, DNMT3A, PPIP5K1, PLCG2, CHCHD1, MFSD2B, DENND5A, SAMD14, CAB39, GATAD1, TMED1, ZNF547, H4C13, ZRANB2,
GPS2, RERG, STRN, HNRNPUL1, CWF19L2, FTO, ZDHHC2, ASF1A, MEAF6, CHCHD7, CYB561D1, VPS72, ATP6V1D, MDM2, MIF4GD, LCAT, SYNGR4, ZNF746, RND1, ACOX3, CBX8, ZNF555, EXOG, CRACR2A, GOLM1,
OSBPL3, PTP4A2, ZNF490, RNF144A, WARS2, CETN2, SAE1, MED21, ASB8, ANKRD20A11P, CHAC1, ZNF783, MAGEA9B, AKR1A1, KDM5A, SLC19A1, MTCH2, TIFA, GSTP1, PCDHGA12, RCCD1, LETM1, CCT2, PPRC1, ASPHD2,
CLINT1, SPTSSA, TM7SF3, UCK2, SPOCK1, ANAPC4, TP53, ACTA2, FAABTP, ANO3, EHD2, TNS3, TOB2, RPP40, ZFP36L1, UBP1, RAD21-AS1, BEND3, MYH10, MNAT1, FAM224B, CCDC149, EIF4E2, ZNRF2, BTBD1,
ZCCHC9, MRPL12, SLAMF8, LYPD6B, RBM47, CCBE1, TPGS2, PRAF2, ZKSCAN5, DUSP12, SLC14A2
